Compound: Kinome_1243
Species: Homo sapiens
Database: DSigDB
Evidence: kinase inhibitor profiling, Roche panel

Targets (3):
- CDC7 (cell division cycle 7): Ki 5.01187 nM
- CDK7 (cyclin dependent kinase 7): Ki 5.01187 nM
- HIPK2 (homeodomain interacting protein kinase 2): Ki 3.98107 nM
